Transcription factor: CAMP (cathelicidin antimicrobial peptide)
Species: Homo sapiens
Database: TransmiR v3, literature

Activated microRNAs (1):
- hsa-mir-155: PMID 20209161
